Disease: distal myopathy with posterior leg and anterior hand involvement
Species: Homo sapiens
Database: GenCC gene-disease validity submissions
Identifier: MONDO:0013550

Genes (1):
- FLNC (filamin C): moderate (autosomal dominant, Ambry Genetics); supportive (autosomal dominant, Orphanet) PMID:21620354; strong (autosomal dominant, PanelApp Australia) PMID:15929027 PMID:32112656
